Organism: Drosophila melanogaster
Source: Gene Ontology annotations
Aspect: cellular component
Evidence codes: IBA biological aspect of ancestor; IEA electronic annotation; ISS sequence or structural similarity

Genes annotated directly (2):
- Rich (RIC1 homolog): part of, IEA; ISS; IBA
- CG1116 (uncharacterized protein): part of, IBA

GO term: Ric1-Rgp1 guanyl-nucleotide exchange factor complex
A protein complex that acts as a nucleotide exchange factor for the GTPase Ypt6p, and is required for fusion of endosome-derived vesicles with the Golgi.
Identifier: GO:0034066
Parent terms: is a guanyl-nucleotide exchange factor complex; part of Golgi apparatus
